pectoral fin endoskeletal disc
Danio rerio, ZFIN single-gene phenotypes, by affected structure or process

A plate-like chondrogenic condensation within the pectoral fin, which subdivides into individual radials by decomposition of extracellular matrix in the inter-radial mesenchyme (Grandel and Schulte-Merker, 1998).

Identifier: ZFA:0001456
Synonyms: fin plate cartilage
Parent terms: is a pectoral fin cartilage
Aspect: zebrafish anatomy

Genes whose perturbation gives this phenotype (11):
- aldh1a2 (aldehyde dehydrogenase 1 family, member A2): (absent) aldh1a2<u11/u11> ZDB-PUB-020820-12
- chsy1 (chondroitin sulfate synthase 1): (hypoplastic) WT + MO1-chsy1 + MO3-chsy1 ZDB-PUB-101209-19
- cyp26b1 (cytochrome P450 family 26 subfamily B member 1): (hyperplastic) cyp26b1<ti230g/ti230g> ZDB-PUB-111111-5
- ext2 (exostosin glycosyltransferase 2): (absent) ext2<tw25e/tw25e> ZDB-PUB-001101-7; (absent) ext2<to273b/to273b> ZDB-PUB-001101-7
- jag2b (jagged canonical Notch ligand 2b): (disorganized) WT + MO1-jag2b ZDB-PUB-130712-18
- mib1 (MIB E3 ubiquitin protein ligase 1): (disorganized) mib1<ta52b/ta52b> ZDB-PUB-130712-18
- pdlim7 (PDZ and LIM domain 7): (decreased size) WT + MO4-pdlim7 ZDB-PUB-101027-1; (aplastic) WT + MO4-pdlim7 ZDB-PUB-101027-1
- prdm1a (PR domain containing 1a, with ZNF domain): (decreased length) prdm1a<m805/m805> ZDB-PUB-230422-50
- rspo2 (R-spondin 2): (decreased size) rspo2<js201/js201> ZDB-PUB-141203-53
- shha (sonic hedgehog signaling molecule a): (decreased size) shha<tq252/tq252> ZDB-PUB-991103-2; (decreased size) shha<tq252/tq252> ZDB-PUB-001101-7
- sox9b (SRY-box transcription factor 9b): (decreased size) WT + MO2-sox9b + MO3-sox9b ZDB-PUB-050209-1
